Organism: Homo sapiens
Source: Enrichr library PFOCR Pathways 2023
Set type: genes read from a pathway figure of a published paper
Resource: https://pfocr.wikipathways.org/

Genes (9):
CUL2, ELOB, ELOC, HIF1A, MUL1, RBX1, RBX1-PS, UBXN7, VHL

Gene list: PMC6994496 F7
Study: PMC6994496
